GO term: DNA 5'-adenosine monophosphate hydrolase activity
Species: Candida dubliniensis CD36
Database: Gene Ontology annotations
Description: Catalysis of the reactions: a 5'-end adenosine-5'-diphospho-5'-2'-deoxyribonucleoside-DNA + H2O = a 5'-end 5'-phospho-2'-deoxyribonucleoside-DNA + AMP + 2 H+; and: a 5'-end adenosine-5'-diphospho-5'-ribonucleoside-2'-deoxyribonucleotide-DNA + H2O = a 5'-end 5'-phospho-ribonucleoside-2'-deoxyribonucleotide-DNA + AMP + 2 H+. Nucleophilic release of a covalently linked adenylate residue from a DNA strand, leaving a 5' phosphate terminus.
Identifier: GO:0033699
Synonyms: DNA 5'-adenylate hydrolase activity
Parent terms: is a pyrophosphatase activity
Aspect: molecular function
Evidence codes: IEA electronic annotation

Genes annotated directly (1):
- CD36_28600 (uncharacterized protein): enables, IEA
